negative regulation of establishment of endothelial barrier (GO:1903141)
Mus musculus, miEAA, GO Annotations indirect mature

microRNAs (30):
- mmu-miR-20a-5p
- mmu-miR-741-3p
- mmu-miR-3103-3p
- mmu-miR-539-3p
- mmu-miR-20b-5p
- mmu-miR-340-5p
- mmu-miR-17-3p
- mmu-miR-3102-3p
- mmu-miR-3065-5p
- mmu-miR-106a-5p
- mmu-miR-146a-5p
- mmu-miR-126a-3p
- mmu-miR-16-5p
- mmu-miR-3471
- mmu-miR-93-5p
- mmu-miR-29b-3p
- mmu-miR-362-3p
- mmu-miR-15a-5p
- mmu-miR-1306-5p
- mmu-miR-574-5p
- mmu-miR-1971
- mmu-miR-499-5p
- mmu-miR-17-5p
- mmu-miR-329-3p
- mmu-miR-466f-3p
- mmu-miR-1981-5p
- mmu-miR-466i-3p
- mmu-miR-150-5p
- mmu-miR-381-3p
- mmu-miR-1927
